protein localization to plasma membrane
Schizosaccharomyces pombe, Gene Ontology annotations

A process in which a protein is transported to, or maintained in, a specific location in the plasma membrane.

Identifier: GO:0072659
Parent terms: is a protein localization to membrane; is a protein localization to cell periphery
Child terms with annotated genes: Golgi to plasma membrane protein transport (8); endosome to plasma membrane protein transport (7)
Aspect: biological process
Evidence codes: IBA biological aspect of ancestor; IC inferred by curator

Genes annotated directly (6):
- cwp1 (geranylgeranyltransferase type 1 alpha subunit Cwp1): involved in, IC PMID:9781874
- fhn1 (eisosome assembly protein Fhn1): involved in, IBA
- cpp1 (protein farnesyltransferase beta subunit Cpp1): involved in, IC PMID:10617635
- bet4 (Rab geranylgeranyltransferase alpha subunit): involved in, IC
- ptb1 (geranylgeranyltransferase type 2 beta subunit Ptb1): involved in, IC
- cwg2 (geranylgeranyltransferase type 1 beta subunit Cwg2): involved in, IC PMID:9781874

Further genes annotated to more specific terms (14):
apl2, apl4, apm1, bch1, chc1, gea1, gpp74, grp1, grp2, rga7, sec18, vas2, vps35, ypt3
